Transcription factor: CBX1 (chromobox 1)
Species: Homo sapiens
Database: TransmiR v3, ChIP-seq

Level 1: binding at a predicted promoter (39):
hsa-mir-4503, hsa-mir-5194, hsa-mir-3143, hsa-mir-107, hsa-mir-6504, hsa-mir-5087, hsa-mir-3605, hsa-mir-3529, hsa-mir-4737, hsa-mir-6724-1, hsa-mir-564, hsa-mir-6077, hsa-mir-6859-2, hsa-mir-548s, hsa-mir-6796, hsa-mir-5187, hsa-mir-7854, hsa-mir-12136, hsa-mir-3128, hsa-mir-4530, hsa-mir-5693, hsa-mir-5692c-2, hsa-mir-5704, hsa-mir-6724-3, hsa-mir-4706,
hsa-mir-8075, hsa-mir-5093, hsa-mir-548d-2, hsa-mir-1302-5, hsa-mir-6752, hsa-mir-5004, hsa-mir-371b, hsa-mir-3648-1, hsa-mir-10401, hsa-mir-1302-3, hsa-mir-1302-10, hsa-mir-4746, hsa-mir-6806, hsa-mir-335

Level 2: binding at a promoter supported by high-throughput data (60):
- hsa-mir-1287
- hsa-mir-1288
- hsa-mir-1307
- hsa-mir-21
- hsa-mir-2277
- hsa-mir-30c-1
- hsa-mir-30e
- hsa-mir-3115
- hsa-mir-3130-2
- hsa-mir-3146
- hsa-mir-3157
- hsa-mir-3160-1
- hsa-mir-3189
- hsa-mir-3193
- hsa-mir-324
- hsa-mir-3607
- hsa-mir-3614
- hsa-mir-3652
- hsa-mir-4448
- hsa-mir-4485
- hsa-mir-4511
- hsa-mir-4639
- hsa-mir-4646
- hsa-mir-4720
- hsa-mir-4727
- hsa-mir-4744
- hsa-mir-4751
- hsa-mir-4756
- hsa-mir-499a
- hsa-mir-5001
- hsa-mir-5009
- hsa-mir-5089
- hsa-mir-5091
- hsa-mir-5094
- hsa-mir-544b
- hsa-mir-548a-3
- hsa-mir-548ar
- hsa-mir-558
- hsa-mir-5697
- hsa-mir-588
- hsa-mir-612
- hsa-mir-6125
- hsa-mir-636
- hsa-mir-6514
- hsa-mir-6516
- hsa-mir-6759
- hsa-mir-6766
- hsa-mir-6802
- hsa-mir-6803
- hsa-mir-6804
- hsa-mir-6805
- hsa-mir-6816
- hsa-mir-6817
- hsa-mir-6844
- hsa-mir-6859-3
- hsa-mir-6862-2
- hsa-mir-6874
- hsa-mir-6878
- hsa-mir-7111
- hsa-mir-762
